# nascent polypeptide-associated complex binding

Organism: Candida albicans SC5314
Source: Gene Ontology annotations
Aspect: molecular function
Evidence codes: IBA biological aspect of ancestor; IEA electronic annotation

Binding to nascent polypeptide-associated complex, a heterodimeric protein complex that can reversibly bind to ribosomes and is located in direct proximity to newly synthesized polypeptide chains as they emerge from the ribosome.

Genes annotated directly (1):
- CAALFM_C101490WA (uncharacterized protein): enables, IEA; IBA

Identifier: GO:1990593
Synonyms: NAC binding; NACA binding
Parent terms: is a protein-containing complex binding
